# Immune-Mediated Coagulopathy

Organism: Homo sapiens
Source: DisGeNET, all sources
Class: Disease or Syndrome

Score below 0.1, mostly text-mined (11):
MS4A1, CDX2, DEFB1, HGD, MUC2, MUC5AC, MUC6, NRTN, PECAM1, STC1, KRT20

UMLS: C4321358
